# TG(22:5(4Z,7Z,10Z,13Z,16Z)/20:3(5Z,8Z,11Z)/22:5(7Z,10Z,13Z,16Z,19Z))

Organism: Homo sapiens
Source: Harmonizome dataset HMDB Metabolites of Enzymes
Set type: metabolite
Association: protein-metabolite associations by manual literature curation
Measurement: association by literature curation

Genes (34):
APOA1 APOA4 APOA5 APOB APOC3 APOE CD36 CEL CES1 CETP CPT1A CPT1B CPT2 DGAT1 DGAT2 LIPA LIPC LIPE LIPF LIPG LPL MGLL MOGAT1 MOGAT2 MOGAT3
MTTP P4HB PLB1 PNLIP PNLIPRP1 PNLIPRP2 PNPLA3 PNPLA4 SLC27A1

Link: http://www.hmdb.ca/metabolites/HMDB55010
